# Pvr signaling pathway core components (PVR-C)

Organism: Drosophila melanogaster
Source: FlyBase signaling pathways

Members (33):
Akt, aop, bsk, Cdc42, Ced-12, Crk, drk, Dsor1, hep, ksr, lic, Lnk, mask, mbc, mTor, Pi3K92E, Pvf1, Pvf2, Pvf3, Pvr, PVRAP, Rac1, Raf, Ras85D, Rheb,
rl, S6k, Shc, slpr, Socs16D, Sos, Thor, Vav

Identifier: FBgg0000973
Parent terms: subgroup of Pvr signaling pathway (PVR-RTK)
